# MP:0001862 interstitial pneumonia

Organism: Mus musculus
Source: Enrichr library MGI Mammalian Phenotype 2017
Set type: genes associated with a phenotype

Genes (11):
- Bsg (basigin)
- Chd2 (chromodomain helicase DNA binding protein 2)
- Fasl (Fas ligand)
- Fen1 (flap structure specific endonuclease 1)
- Nfkbiz (nuclear factor of kappa light polypeptide gene enhancer in B cells inhibitor, zeta)
- Prkdc (protein kinase, DNA activated, catalytic polypeptide)
- Ptpn6 (protein tyrosine phosphatase, non-receptor type 6)
- Rela (Rela proto-oncogene, NFKB subunit)
- Scara5 (scavenger receptor class A, member 5)
- Sirt1 (sirtuin 1)
- Spta1 (spectrin alpha, erythrocytic 1)
